# response to methylmercury (GO:0051597)

Organism: Mus musculus
Source: miEAA, GO Annotations indirect mature

microRNAs (2):
- mmu-miR-26a-5p
- mmu-miR-7b-5p
